negative regulation of glucokinase activity
Homo sapiens, Gene Ontology annotations

Any process that stops, prevents, or reduces the frequency, rate or extent of glucokinase activity, the catalysis of the transfer of a phosphate group, usually from ATP, to a glucose molecule.

Identifier: GO:0033132
Synonyms: down regulation of glucokinase activity; down-regulation of glucokinase activity; downregulation of glucokinase activity
Parent terms: is a negative regulation of kinase activity
Aspect: biological process
Evidence codes: IDA direct assay; ISS sequence or structural similarity

Genes annotated directly (3):
- PRKN (parkin RBR E3 ubiquitin protein ligase): acts upstream of or within, IDA PMID:24187134
- MIDN (midnolin): involved in, ISS PMID:24187134
- GCKR (glucokinase regulator): involved in, IDA PMID:23621087
